Organism: Homo sapiens
Source: miEAA, miRTarBase mature

microRNAs (74):
- hsa-miR-6825-5p
- hsa-miR-619-5p
- hsa-miR-4723-5p
- hsa-miR-608
- hsa-miR-4450
- hsa-miR-5698
- hsa-miR-2114-5p
- hsa-miR-7111-5p
- hsa-miR-3125
- hsa-miR-6888-5p
- hsa-miR-423-5p
- hsa-miR-6883-5p
- hsa-miR-4447
- hsa-miR-6756-5p
- hsa-miR-302c-3p
- hsa-miR-8080
- hsa-miR-625-5p
- hsa-miR-6870-5p
- hsa-miR-6766-5p
- hsa-miR-3150a-3p
- hsa-miR-148a-3p
- hsa-miR-3192-5p
- hsa-miR-1275
- hsa-miR-5010-5p
- hsa-miR-6812-5p
- hsa-miR-6886-5p
- hsa-miR-93-5p
- hsa-miR-4651
- hsa-miR-520f-3p
- hsa-miR-6742-5p
- hsa-miR-342-5p
- hsa-miR-152-3p
- hsa-miR-2110
- hsa-miR-4728-5p
- hsa-miR-6747-5p
- hsa-miR-4665-5p
- hsa-miR-92a-2-5p
- hsa-miR-204-3p
- hsa-miR-4472
- hsa-miR-6810-5p
- hsa-miR-3916
- hsa-miR-4745-5p
- hsa-miR-4481
- hsa-miR-6780b-3p
- hsa-miR-6085
- hsa-miR-149-3p
- hsa-miR-4314
- hsa-miR-1231
- hsa-miR-1296-3p
- hsa-miR-148b-3p
- hsa-miR-6763-5p
- hsa-miR-4795-5p
- hsa-miR-6888-3p
- hsa-miR-6785-5p
- hsa-miR-6737-5p
- hsa-miR-4283
- hsa-miR-6506-5p
- hsa-miR-4664-5p
- hsa-miR-4780
- hsa-miR-623
- hsa-miR-6750-3p
- hsa-miR-4772-5p
- hsa-miR-3184-5p
- hsa-miR-124-3p
- hsa-miR-6813-5p
- hsa-miR-6857-5p
- hsa-miR-6881-5p
- hsa-miR-6859-5p
- hsa-miR-4525
- hsa-miR-4646-5p
- hsa-miR-450a-2-3p
- hsa-miR-3120-5p
- hsa-miR-6819-5p
- hsa-miR-3189-3p

microRNA set: RPS6KA4
